Organism: Drosophila melanogaster
Source: Alliance of Genome Resources disease annotations
Evidence codes: IEA electronic annotation

Associated genes (13):
- Cat (Catalase): marker via orthology, IEA based on CAT (Hsa)
- CatB (Catalase B): marker via orthology, IEA based on CAT (Hsa)
- dap (dacapo): marker via orthology, IEA based on CDKN1B (Hsa)
- GstT1 (Glutathione S transferase T1): implicated via orthology, IEA based on GSTT1 (Hsa)
- GstT2 (Glutathione S transferase T2): implicated via orthology, IEA based on GSTT1 (Hsa)
- GstT3 (Glutathione S transferase T3): implicated via orthology, IEA based on GSTT1 (Hsa)
- GstT4 (Glutathione S transferase T4): implicated via orthology, IEA based on GSTT1 (Hsa)
- Hsc70-1 (Heat shock protein 70 cognate 1): implicated via orthology, IEA based on HSPA1B (Hsa)
- Ogg1 (8-oxoguanine DNA glycosylase): implicated via orthology, IEA based on OGG1 (Hsa)
- Sirt1 (Sirtuin 1): marker via orthology, IEA based on SIRT1 (Hsa)
- tefu (telomere fusion): implicated via orthology, IEA based on ATM (Hsa)
- Xpd (Xeroderma pigmentosum D): implicated via orthology, IEA based on ERCC2 (Hsa)
- XRCC1 (XRCC1): implicated via orthology, IEA based on XRCC1 (Hsa)

Disease: senile cataract
A cataract that is characterized by thickening and loss of transparency of the lens with age progression, caused by a multifactorial etiology related to aging.
Identifier: DOID:9669
Synonyms: age-related cataract
Parent terms: is a cataract; is a Diseases of the Aged
